Seriola quinqueradiata: curated Gene Ontology annotations
Source: UniProt-GOA
Evidence codes: EXP inferred from experiment; ISS sequence or structural similarity

cellular response to amino acid stimulus (biological process, GO:0071230)
- sh3bp4 (SH3 domain-binding protein 4): involved in, ISS

negative regulation of GTPase activity (biological process, GO:0034260)
- sh3bp4: involved in, ISS

negative regulation of TOR signaling (biological process, GO:0032007)
- sh3bp4: involved in, ISS

negative regulation of cell growth (biological process, GO:0030308)
- sh3bp4: involved in, ISS

negative regulation of cell population proliferation (biological process, GO:0008285)
- sh3bp4: involved in, ISS

positive regulation of autophagy (biological process, GO:0010508)
- sh3bp4: involved in, ISS

protein localization to lysosome (biological process, GO:0061462)
- sh3bp4: involved in, ISS

regulation of catalytic activity (biological process, GO:0050790)
- sh3bp4: involved in, ISS

cytoplasm (cellular component, GO:0005737)
- mkrn2 (E3 ubiquitin-protein ligase makorin-2): located in, ISS
- sh3bp4: located in, ISS

extracellular region (cellular component, GO:0005576)
- ins (Insulin): located in, EXP PMID:26743346

nucleus (cellular component, GO:0005634)
- mkrn2: located in, ISS

GDP-dissociation inhibitor activity (molecular function, GO:0005092)
- sh3bp4: enables, ISS

ubiquitin protein ligase activity (molecular function, GO:0061630)
- mkrn2: enables, ISS
